Hepatitis C virus Non-structural 4B (HCV NS4B)
Therapeutic Target Database, clinical trial target

Gene: HCV NS4B
Synonyms: HCV p27
Class: Hepacivirus polyprotein
Function: Core protein packages viral RNA to form a viral nucleocapsid, and promotes virion budding. Modulates viral translation initiation by interacting with HCV IRES and 40S ribosomal subunit. Also regulates many host cellular functions such as signaling pathways and apoptosis. Prevents the establishment of cellular antiviral state by blocking the interferon-alpha/beta (IFN-alpha/beta) and IFN-gamma signaling pathways and by inducing human STAT1 degradation. Thought to play a role in virus-mediated cell transformation leading to hepatocellular carcinomas. Interacts with, and activates STAT3 leading to cellular transformation. May repress the promoter of p53, and sequester CREB3 and SP110 isoform 3/Sp110b in the cytoplasm. Also represses cell cycle negative regulating factor CDKN1A, thereby interrupting an important check point of normal cell cycle regulation. Targets transcription factors involved in the regulation of inflammatory responses and in the immune response: suppresses NK-kappaB activation, and activates AP-1. Could mediate apoptotic pathways through association with TNF-type receptors TNFRSF1A and LTBR, although its effect on death receptor-induced apoptosis remains controversial. Enhances TRAIL mediated apoptosis, suggesting that it might play a role in immune-mediated liver cell injury. Seric core protein is able to bind C1QR1 at the T-cell surface, resulting in down-regulation of T-lymphocytes proliferation. May transactivate human MYC, Rous sarcoma virus LTR, and SV40 promoters. May suppress the human FOS and HIV-1 LTR activity. Alters lipid metabolism by interacting with hepatocellular proteins involved in lipid accumulation and storage. Core protein induces up-regulation of FAS promoter activity, and thereby probably contributes to the increased triglyceride accumulation in hepatocytes (steatosis) (By similarity).

Drugs by highest clinical status
Phase 1: Clemizole (modulator)
